BL5214 (DOCK10)
Homo sapiens, Harmonizome dataset NURSA Protein Complexes

Set type: protein complex
Association: protein-protein complex associations by identification of protein in complex recovered using IP-MS
Measurement: protein complex by immuno-precipitation followed by mass spectrometry

Genes (41):
MATR3, PDHX, HSPA6, FLNA, TUBA1C, UBQLN1, RAPGEF6, DLAT, HSPA5, GCN1, TOP2A, DDX5, LMNA, TUBA3E, TRIM39, RBBP7, ABCA1, DLST, TUBB2A, TUBB, ACSM4, HMGXB4, VIM, ENPP2, EEF1G,
NPM1, NUCLEOLIN, HSPA2, DDX17, GHSR, DBT, HSPA8, PCBP1, TUBB4B, RIF1, TUBB6, ACTG2, GFPT2, HSPA1B, DCD, ISX
